# IMP metabolic process (GO:0046040)

Organism: Homo sapiens
Source: miEAA, GO Annotations indirect mature

microRNAs (145):
hsa-miR-103a-3p hsa-miR-107 hsa-miR-1200 hsa-miR-125a-3p hsa-miR-1271-3p hsa-miR-130a-3p hsa-miR-130b-3p hsa-miR-1323 hsa-miR-1468-3p hsa-miR-16-5p hsa-miR-181c-3p hsa-miR-1914-5p hsa-miR-193b-3p hsa-miR-1976 hsa-miR-19a-3p hsa-miR-19b-3p hsa-miR-20a-3p hsa-miR-20a-5p hsa-miR-21-5p hsa-miR-2113 hsa-miR-2115-3p hsa-miR-2116-5p hsa-miR-214-5p hsa-miR-217-5p hsa-miR-22-5p
hsa-miR-23a-5p hsa-miR-23b-5p hsa-miR-301a-3p hsa-miR-301b-3p hsa-miR-30c-5p hsa-miR-3116 hsa-miR-3148 hsa-miR-3176 hsa-miR-335-5p hsa-miR-34a-5p hsa-miR-3663-5p hsa-miR-3666 hsa-miR-375-3p hsa-miR-383-5p hsa-miR-3922-3p hsa-miR-3934-5p hsa-miR-4263 hsa-miR-4273 hsa-miR-4279 hsa-miR-4282 hsa-miR-4295 hsa-miR-4324 hsa-miR-4421 hsa-miR-4438 hsa-miR-4454
hsa-miR-4477b hsa-miR-4485-5p hsa-miR-4495 hsa-miR-4509 hsa-miR-4537 hsa-miR-454-3p hsa-miR-4671-3p hsa-miR-4677-5p hsa-miR-4722-3p hsa-miR-4744 hsa-miR-4772-5p hsa-miR-4799-5p hsa-miR-498-5p hsa-miR-5089-5p hsa-miR-544b hsa-miR-548a-3p hsa-miR-548a-5p hsa-miR-548ab hsa-miR-548ad-5p hsa-miR-548ae-5p hsa-miR-548aj-5p hsa-miR-548ak hsa-miR-548am-5p hsa-miR-548ap-5p hsa-miR-548aq-5p
hsa-miR-548ar-3p hsa-miR-548ar-5p hsa-miR-548as-5p hsa-miR-548au-5p hsa-miR-548av-3p hsa-miR-548av-5p hsa-miR-548aw hsa-miR-548ay-5p hsa-miR-548az-3p hsa-miR-548b-5p hsa-miR-548bb-5p hsa-miR-548c-3p hsa-miR-548c-5p hsa-miR-548d-5p hsa-miR-548e-3p hsa-miR-548f-3p hsa-miR-548f-5p hsa-miR-548g-5p hsa-miR-548h-5p hsa-miR-548i hsa-miR-548j-3p hsa-miR-548j-5p hsa-miR-548k hsa-miR-548l hsa-miR-548o-3p
hsa-miR-548o-5p hsa-miR-548w hsa-miR-548x-5p hsa-miR-548y hsa-miR-550a-3-5p hsa-miR-550a-5p hsa-miR-550b-2-5p hsa-miR-5571-5p hsa-miR-5582-3p hsa-miR-559 hsa-miR-5699-3p hsa-miR-576-5p hsa-miR-577 hsa-miR-6131 hsa-miR-619-5p hsa-miR-6504-3p hsa-miR-6506-5p hsa-miR-651-3p hsa-miR-651-5p hsa-miR-6514-3p hsa-miR-660-3p hsa-miR-661 hsa-miR-6727-3p hsa-miR-6729-3p hsa-miR-6739-3p
hsa-miR-6746-3p hsa-miR-6747-3p hsa-miR-6752-3p hsa-miR-6782-5p hsa-miR-6791-3p hsa-miR-6807-3p hsa-miR-6811-3p hsa-miR-6829-3p hsa-miR-6843-3p hsa-miR-6848-3p hsa-miR-6869-5p hsa-miR-6881-5p hsa-miR-6889-3p hsa-miR-6894-3p hsa-miR-7151-3p hsa-miR-7156-5p hsa-miR-764 hsa-miR-7856-5p hsa-miR-8054 hsa-miR-96-5p
